Gene set: abnormal luteinizing hormone level
Species: Mus musculus (genes given as human orthologs)
Database: Harmonizome dataset MPO Gene-Phenotype Associations
Description: aberrant levels in the bloodstream of LH, the hormone that regulates steroid production by the interstitial cells of the testis and the ovary (Mammalian Phenotype Ontology, MP_0003969)
Link: http://www.informatics.jax.org/searches/Phat.cgi?id=MP:0003969
Set type: phenotype
Association: gene-phenotype associations from phenotyping studies of knockout mice
Measurement: association by various assays depending on phenotype

Genes (47):
- ADRA1B (adrenoceptor alpha 1B)
- AFP (alpha fetoprotein)
- AR (androgen receptor)
- BGLAP (bone gamma-carboxyglutamate protein)
- CGA (glycoprotein hormones, alpha polypeptide)
- CHST8 (carbohydrate sulfotransferase 8)
- CLOCK (clock circadian regulator)
- CRTC1 (CREB regulated transcription coactivator 1)
- CYP19A1 (cytochrome P450 family 19 subfamily A member 1)
- DHH (desert hedgehog signaling molecule)
- EGR1 (early growth response 1)
- ESR1 (estrogen receptor 1)
- ESR2 (estrogen receptor 2)
- FOXN1 (forkhead box N1)
- FOXO3 (forkhead box O3)
- FSHB (follicle stimulating hormone subunit beta)
- FSHR (follicle stimulating hormone receptor)
- GABBR1 (gamma-aminobutyric acid type B receptor subunit 1)
- GDF9 (growth differentiation factor 9)
- GHR (growth hormone receptor)
- GNRH1 (gonadotropin releasing hormone 1)
- GNRHR (gonadotropin releasing hormone receptor)
- INSM1 (INSM transcriptional repressor 1)
- IRS2 (insulin receptor substrate 2)
- KISS1 (KiSS-1 metastasis suppressor)
- KISS1R (KISS1 receptor)
- KIT (KIT proto-oncogene, receptor tyrosine kinase)
- LATS1 (large tumor suppressor kinase 1)
- LHCGR (luteinizing hormone/choriogonadotropin receptor)
- LHX3 (LIM homeobox 3)
- MRC1 (mannose receptor C-type 1)
- NOS1 (nitric oxide synthase 1)
- NPC1 (NPC intracellular cholesterol transporter 1)
- NPEPPS (aminopeptidase puromycin sensitive)
- NR1H3 (nuclear receptor subfamily 1 group H member 3)
- NUPR1 (nuclear protein 1, transcriptional regulator)
- OTX2 (orthodenticle homeobox 2)
- PCYT1B (phosphate cytidylyltransferase 1B, choline)
- PGR (progesterone receptor)
- PITX2 (paired like homeodomain 2)
- PRL (prolactin)
- PROP1 (PROP paired-like homeobox 1)
- PTGS2 (prostaglandin-endoperoxide synthase 2)
- SIRT1 (sirtuin 1)
- SOD1 (superoxide dismutase 1)
- SOX2 (SRY-box transcription factor 2)
- VDR (vitamin D receptor)
